R3L_hyp
Caenorhabditis elegans, WormBase anatomy annotations

male tail seam cell, R3 left.

Identifier: WBbt:0008047
Parent terms: is a R3_hyp

Genes expressed here (1):
- lin-29 (C2H2-type domain-containing protein;Zinc finger transcription factor lin-29): WBPaper00003403
